Pathway: nicotine degradation III
Species: Mus musculus
Database: MouseCyc, ConsensusPathDB

Genes (49):
ENSMUSG00000116063 Cyp19a1 Cyp2c54 Ugt1a7c Cyp4a12a Cyp2d9 Cyp2a5 Cyp2c39 Cyp1a1 Cyp2e1 Cyp3a16 Cyp2c29 Aox1 Cyp2s1 Cyp2c65 Cyp2c38 Cyp2d26 Ugt1a9 Ugt1a6a Cyp1a2 Cyp4b1 Cyp2j6 Cyp2c55 Cyp2b10 Cyp3a41a
Cyp2c70 Cyp2c37 Cyp2b19 Cyp2d10 Cyp3a25 Cyp2c23 Ugt2b1 Ugt3a1 Cyp1b1 Ugt3a2 Cyp2a12 Cyp2b9 Cyp2u1 Ugt1a1 Cyp2j5 Cyp2c50 Cyp3a11 Cyp2c40 Ugt2b5 Cyp3a13 Ugt2b35 Cyp2d11 Cyp3a41b Cyp2a4
